# Purine Ribonucleotide Transmembrane Transporter Activity (GO:0005346)

Organism: Homo sapiens
Source: Enrichr library GO Molecular Function 2026
Set type: genes annotated to a Gene Ontology molecular function
Resource: http://www.geneontology.org/

Genes (17):
- ANKH (ANKH inorganic pyrophosphate transport regulator)
- LRRC8A (leucine rich repeat containing 8 VRAC subunit A)
- PANX1 (pannexin 1)
- SLC17A9 (solute carrier family 17 member 9)
- SLC19A1 (solute carrier family 19 member 1)
- SLC25A16 (solute carrier family 25 member 16)
- SLC25A17 (solute carrier family 25 member 17)
- SLC25A19 (solute carrier family 25 member 19)
- SLC25A23 (solute carrier family 25 member 23)
- SLC25A24 (solute carrier family 25 member 24)
- SLC25A25 (solute carrier family 25 member 25)
- SLC25A41 (solute carrier family 25 member 41)
- SLC25A42 (solute carrier family 25 member 42)
- SLC25A43 (solute carrier family 25 member 43)
- SLC35B2 (solute carrier family 35 member B2)
- SLC35B3 (solute carrier family 35 member B3)
- SLC46A2 (solute carrier family 46 member 2)
